T-helper 17 type immune response
Homo sapiens, Gene Ontology annotations

An immune response which is associated with resistance to intracellular bacteria with a key role in inflammation and tissue injury. This immune response is associated with pathological autoimmune conditions such as multiple sclerosis, arthritis and psoriasis which is typically orchestrated by the production of particular cytokines by T-helper 17 cells, most notably interleukin-17, IL-21 and IL-22.

Identifier: GO:0072538
Synonyms: Th17 immune response
Parent terms: is a adaptive immune response based on somatic recombination of immune receptors built from immunoglobulin superfamily domains
Child terms with annotated genes: T-helper 17 cell differentiation (28)
Aspect: biological process
Evidence codes: IDA direct assay; IEA electronic annotation; NAS non-traceable author statement

Genes annotated directly (13):
- IL17C (interleukin 17C): involved in, NAS PMID:32174926
- NOTCH1 (notch receptor 1): involved in, IEA
- IL17RC (interleukin 17 receptor C): involved in, NAS PMID:31745337
- IL17RE (interleukin 17 receptor E): involved in, NAS PMID:32174926
- IL17RA (interleukin 17 receptor A): involved in, NAS PMID:31745337; NAS PMID:32174926; IEA
- IL17B (interleukin 17B): involved in, NAS PMID:31745337
- IL17A (interleukin 17A): involved in, NAS PMID:31745337
- TRAF3IP2 (TRAF3 interacting protein 2): involved in, NAS PMID:31745337; NAS PMID:32174926; IEA
- IL17F (interleukin 17F): involved in, NAS PMID:31745337
- IL25 (interleukin 25): involved in, NAS PMID:33485651
- IL17RB (interleukin 17 receptor B): involved in, NAS PMID:31745337
- PHB1 (prohibitin 1): involved in, IDA PMID:31899195
- STAT3 (signal transducer and activator of transcription 3): involved in, IDA PMID:31899195

Complexes and other annotated entities (11):
- Interleukin-17A complex: involved in, NAS PMID:31745337
- Interleukin-17A receptor-ligand complex: involved in, NAS PMID:31745337
- Interleukin-17A-F complex: involved in, NAS PMID:31745337
- Interleukin-17A-F receptor-ligand complex: involved in, NAS PMID:31745337
- Interleukin-17B complex: involved in, NAS PMID:31745337
- Interleukin-17B receptor-ligand complex: involved in, NAS PMID:31745337
- Interleukin-17C complex: involved in, NAS PMID:32174926
- Interleukin-17C receptor-ligand complex: involved in, NAS PMID:32174926
- Interleukin-17F complex: involved in, NAS PMID:31745337
- Interleukin-17F receptor-ligand complex: involved in, NAS PMID:31745337
- Interleukin-25 complex: involved in, NAS PMID:33485651

Further genes annotated to more specific terms (27):
- BATF (basic leucine zipper ATF-like transcription factor)
- ENTPD7 (ectonucleoside triphosphate diphosphohydrolase 7)
- IL6 (interleukin 6)
- IL6R (interleukin 6 receptor)
- IL6ST (interleukin 6 cytokine family signal transducer)
- IRF4 (interferon regulatory factor 4)
- JAK1 (Janus kinase 1)
- LY9 (lymphocyte antigen 9)
- NFKBIZ (NFKB inhibitor zeta)
- PSMA1 (proteasome 20S subunit alpha 1)
- PSMA2 (proteasome 20S subunit alpha 2)
- PSMA3 (proteasome 20S subunit alpha 3)
- PSMA4 (proteasome 20S subunit alpha 4)
- PSMA5 (proteasome 20S subunit alpha 5)
- PSMA6 (proteasome 20S subunit alpha 6)
- PSMA7 (proteasome 20S subunit alpha 7)
- PSMB1 (proteasome 20S subunit beta 1)
- PSMB10 (proteasome 20S subunit beta 10)
- PSMB2 (proteasome 20S subunit beta 2)
- PSMB3 (proteasome 20S subunit beta 3)
- PSMB4 (proteasome 20S subunit beta 4)
- PSMB8 (proteasome 20S subunit beta 8)
- PSMB9 (proteasome 20S subunit beta 9)
- RORA (RAR related orphan receptor A)
- RORC (RAR related orphan receptor C)
- SLAMF6 (SLAM family member 6)
- SOCS3 (suppressor of cytokine signaling 3)
